regulation of acrosome reaction
Homo sapiens, Harmonizome dataset GO Biological Process Annotations 2015

Any process that modulates the frequency, rate or extent of the acrosome reaction. (Gene Ontology, GO_0060046)

Link: http://amigo.geneontology.org/amigo/term/GO:0060046
Set type: biological process

Genes (13):
- ZP3 (zona pellucida glycoprotein 3)
- PLB1 (phospholipase B1)
- SPINK1 (serine peptidase inhibitor Kazal type 1)
- SERPINA10 (serpin family A member 10)
- B4GALT1 (beta-1,4-galactosyltransferase 1)
- PKDREJ (polycystin family receptor for egg jelly)
- ZP2 (zona pellucida glycoprotein 2)
- CACNA1H (calcium voltage-gated channel subunit alpha1 H)
- GLRA1 (glycine receptor alpha 1)
- CRISP1 (cysteine rich secretory protein 1)
- ZP4 (zona pellucida glycoprotein 4)
- PLCB1 (phospholipase C beta 1)
- SPINK13 (serine peptidase inhibitor Kazal type 13)
